# Congenital generalized lipodystrophy type 3

Organism: Homo sapiens
Source: Orphanet rare diseases and associated genes

Associated genes (1):
- CAV1 (caveolin 1): disease-causing germline mutation(s), PMID:18211975

Identifier: ORPHA:696206
Parent terms: is a Congenital generalized lipodystrophy
